Phenotype: Intestinal bleeding
Species: Homo sapiens
Database: Human Phenotype Ontology gene annotations
Description: Bleeding from the intestines.
Identifier: HP:0002584
Synonyms: Intestinal haemorrhage; Intestinal hemorrhage
Parent terms: is a Gastrointestinal hemorrhage; is a Abnormal intestine morphology

Genes with this phenotype in their diseases (6):
- APC (APC regulator of Wnt signaling pathway): 5q22 microdeletion syndrome (ORPHA:261584, frequent)
- BMPR1A (bone morphogenetic protein receptor type 1A): Juvenile polyposis of infancy (ORPHA:79076, occasional)
- CTC1 (CST telomere replication complex component 1): cerebroretinal microangiopathy with calcifications and cysts 1 (OMIM:612199)
- PTEN (phosphatase and tensin homolog): Juvenile polyposis of infancy (ORPHA:79076, occasional)
- STK11 (serine/threonine kinase 11): Peutz-Jeghers syndrome (OMIM:175200, 1/1)
- TEK (TEK receptor tyrosine kinase): Blue rubber bleb nevus syndrome (ORPHA:1059, frequent); multiple cutaneous and mucosal venous malformations (OMIM:600195)
